KTI12 (Homo sapiens): relations recorded in curated interaction databases

KTI12 interacts with ALAS1 (BioGRID) [PMID 25416956]; AMOTL1 (BioGRID) [PMID 33417976]; ANKLE2 (BioGRID) [PMID 33417976]; ATG2B (BioGRID) [PMID 33417976]; CRYBG3 (BioGRID) [PMID 33417976]; ELP1 (BioGRID) [PMID 33417976]; ELP2 (BioGRID) [PMID 33417976]; ELP3 (BioGRID) [PMID 33417976, 33961781]; FAM171A2 (BioGRID) [PMID 33417976]; FHL3 (IntAct/BioGRID) [PMID 25416956]; GOLGA4 (BioGRID) [PMID 33417976]; GPR35 (IntAct/BioGRID) [PMID 26186194, 28514442, 33961781]; IGF2BP2 (BioGRID) [PMID 33417976]; ITSN1 (BioGRID) [PMID 33417976]; LDOC1 (BioGRID) [PMID 25416956]; MAGED1 (BioGRID) [PMID 33417976]; MAGED2 (BioGRID) [PMID 35831314]; MAP2K4 (BioGRID) [PMID 26344197]; MINDY3 (BioGRID) [PMID 33417976]; MPDZ (BioGRID) [PMID 33417976]; MTR (BioGRID) [PMID 33417976]; NUP43 (BioGRID) [PMID 33417976]; PLEKHA4 (BioGRID) [PMID 31091453]; PRKN (BioGRID) [PMID 35256949]; RAB3GAP1 (BioGRID) [PMID 33417976].
KTI12 interacts with RBSN (BioGRID) [PMID 33417976]; RELA (BioGRID) [PMID 33417976]; RHOF (BioGRID) [PMID 31871319]; SNU13 (BioGRID) [PMID 33417976]; SNW1 (IntAct/BioGRID) [PMID 20467437]; TDRKH (BioGRID) [PMID 33417976]; TNRC6C (BioGRID) [PMID 33417976]; TOP3B (BioGRID) [PMID 35748872].